Organism: Homo sapiens
Source: Enrichr library ARCHS4 TFs Coexp
Set type: genes whose expression correlates most with the named gene across public RNA-seq samples
Resource: http://amp.pharm.mssm.edu/archs4

Genes (299):
AARS1, ACHE, AEN, AFF4, AFG3L2, AGPAT5, AKIRIN1, ALDH18A1, ALKBH5, ANP32A, AP2B1, ARC, ARF1, ARL5B, ASNS, ASS1P11, ATF4, BCOR, BRD2, BTBD1, C1QBP, CANX, CAPRIN1, CCAR2, CCDC47,
CCT4, CCT7, CDC25A, CDK16, CDKN1B, CDT1, CELF1, CHAC1, CHAF1A, CKAP5, CMTM4, CNOT1, COCH, CRKL, CSDE1, CSNK2A1, DAZAP1, DDB1, DDX21, DDX3X, DEK, DEPDC1, DESI2, DHFR, DHX9,
DLX2, EEF1G, EEF2, EFNB2, EIF3A, EIF3B, EIF3J, EIF4H, EIF5, ENTPD6, EPRS1, ETF1, EXO1, EXOC8, FAM168B, FANCI, FEM1B, FKBP4, FMC1-LUC7L2, FOXC1, FOXK2, FUBP3, GARS1, GART, GCN1,
GEMIN4, GOLGA5, GPT2, GSR, GTF3C1, GTF3C4, GTPBP2, H1-0, HASPIN, HBS1L, HDGF, HEATR1, HMGCR, HMGN1, HNRNPAB, HNRNPC, HNRNPK, HNRNPL, HNRNPM, HNRNPR, HNRNPU, HNRNPUL1, HOXA5, HOXB9, HOXD10,
HOXD11, HOXD13, HSP90B1, HSPA9, HTATSF1, HUWE1, IARS1, IARS2, ICMT, ILF3, INHBE, IPO5, IPO7, IRS4, ISL2, KCTD15, KCTD5, KDELR2, KDM5C, KHSRP, KIF11, KIF5B, KPNB1, LARS1, LINC02693,
LMNB1, LMNB2, LRPPRC, LSM14A, LTAP1, MAPK6, MARS1, MAZ, MCM2, MCM4, MCM7, MCMBP, MDC1, MFN2, MIEF1, MLEC, MNX1, MPZL1, MTHFD1L, MTHFD2, NAA50, NACA, NARS1, NCAPD3, NCR3LG1,
NEMP1, NEO1, NFE2L1, NKX2-4, NLE1, NOLC1, NONO, NOP14, NRAS, NSD1, NSUN2, NUCKS1, NUDT21, NUFIP2, NUP133, NUP153, NUP205, NXPH1, PA2G4, PAF1, PANK3, PARP1, PCNA, PDIA4, PEG10,
PES1, PHB2, PHGDH, PHKA1, PIP5K1A, PJA1, PM20D2, PMAIP1, POFUT1, PPP1R8, PPP2CA, PRDM13, PRKAB2, PRKDC, PRPF19, PRPF8, PSAT1, PTGES3, PTP4A1, PTPN11, PWP2, RAB6A, RAD23B, RANBP1, RBBP7,
RBM12, RBM42, RCC1, RFWD3, RLIM, RNF187, RNF40, RP6-24A23.6, RPL4, RPL7L1, RPS17, RPS4X, RRP1B, RSL24D1, SAE1, SAFB, SARS1, SCML1, SDE2, SELENOI, SENP3, SEPHS2, SERBP1, SESN2, SETD7,
SFPQ, SHMT2, SLC1A5, SLC25A3, SLC38A1, SLC38A2, SLC3A2, SLC6A9, SLC7A1, SLFN11, SMC1A, SMG5, SRPK1, SRSF1, SSRP1, STARD7, SUPT5H, TAF15, TARS1, TASOR2, TCEA1, TFDP1, TICRR, TLX1, TM9SF3,
TMED2, TMEFF1, TMPO, TNFRSF10B, TNPO1, TOMM20, TOPBP1, TRAP1, TRIB3, TSR1, TWNK, UBA2, UBE2E1, UBL4A, UBQLN1, UNC119B, UNG, URB2, URI1, USP1, VAPB, VCP, WAPL, WDR45B, WDR5,
XPO5, XPO7, XPOT, XRCC6, YARS1, YBX1, YES1, YME1L1, YWHAE, ZBTB12, ZBTB21, ZNF146, ZNF227, ZNF274, ZNF45, ZNF460, ZNF507, ZNF598, ZNF629, ZNF664, ZNF703, ZNF711, ZNF768, ZNF777

Set: CEBPG human tf ARCHS4 coexpression
